Pathway: Triosephosphate Isomerase Deficiency
Species: Homo sapiens
Database: PathWhiz, Enrichment Map gene sets
Identifier: PW000539

Genes (22):
FBP1 BPGM MPC1 TPI1 MDH2 PGAM2 HK2 GPI ENO1 PANK1 PC PGM1 GALM PGAM1 ALDOA SLC2A2 LDHA G6PC1 PCK1 SLC37A4 GAPDH SLC25A11
